GO term: O-methyltransferase activity
Species: Arabidopsis thaliana
Database: Gene Ontology annotations
Description: Catalysis of the transfer of a methyl group to the oxygen atom of an acceptor molecule.
Identifier: GO:0008171
Parent terms: is a methyltransferase activity
Child terms with annotated genes: carboxyl-O-methyltransferase activity (7); acetylserotonin O-methyltransferase activity (2); farnesoic acid O-methyltransferase activity (1); myricetin 3'-O-methyltransferase activity (1); caffeoyl-CoA O-methyltransferase activity (6); magnesium protoporphyrin IX methyltransferase activity (1); caffeate O-methyltransferase activity (1); tocopherol C-methyltransferase activity (1); 2-phytyl-1,4-naphthoquinone methyltransferase activity (2); 3-demethylubiquinol 3-O-methyltransferase activity (1); RNA 2'-O-methyltransferase activity (6); trihydroxyferuloyl spermidine O-methyltransferase activity (1); trihydroxyferuloyl spermidine:S-adenosyl-L-methionine O-methyltransferase activity (1); tricaffeoyl spermidine:S-adenosyl-L-methionine O-methyltransferase activity (1); S-adenosyl-L-methionine:benzoic acid carboxyl methyl transferase activity (1); flavone 3'-O-methyltransferase activity (1); 3-demethylubiquinone 3-O-methyltransferase activity (1)
Aspect: molecular function
Evidence codes: IBA biological aspect of ancestor; IEA electronic annotation; IMP mutant phenotype

Genes annotated directly (3):
- AT2G26680 (FkbM family methyltransferase): enables, IBA
- IGMT5 (O-methyltransferase family protein): enables, IMP PMID:27810943; IEA; IBA
- AT5G51130 (S-adenosyl-L-methionine-dependent methyltransferases superfamily protein): enables, IBA

Genes annotated directly: enables, IEA; IBA (17):
AT1G33030 AT1G51990 AT1G62900 AT1G77520 AT1G77530 AT3G53140 AT4G20920 AT4G35150 AT4G35160 AT5G37170 AT5G53810 HEN1 IGMT1 IGMT2 IGMT3 IGMT4 OMT1

Genes annotated directly: enables, IEA (8):
- AT1G63140 (O-methyltransferase family protein)
- OMTF3 (S-adenosyl-L-methionine-dependent methyltransferases superfamily protein)
- AT4G26220 (S-adenosyl-L-methionine-dependent methyltransferases superfamily protein)
- AT1G24735 (S-adenosyl-L-methionine-dependent methyltransferases superfamily protein)
- CCOAMT (caffeoyl-CoA 3-O-methyltransferase)
- CCoAOMT1 (S-adenosyl-L-methionine-dependent methyltransferases superfamily protein)
- AT3G62000 (S-adenosyl-L-methionine-dependent methyltransferases superfamily protein)
- TSM1 (S-adenosyl-L-methionine-dependent methyltransferases superfamily protein)

Further genes annotated to more specific terms (19):
- AT3G47170 (HXXXD-type acyl-transferase family protein)
- AT4G25730 (FtsJ-like methyltransferase family protein)
- AT5G07080 (HXXXD-type acyl-transferase family protein)
- AT5G13830 (FtsJ-like methyltransferase family protein)
- ATSTE14B (Isoprenylcysteine carboxyl methyltransferase (ICMT) family)
- BSMT1 (S-adenosyl-L-methionine-dependent methyltransferases superfamily protein)
- CHLM (magnesium-protoporphyrin IX methyltransferase)
- COQ3 (coenzyme Q 3)
- FAMT (farnesoic acid carboxyl-O-methyltransferase)
- FIB1 (fibrillarin 1)
- FIB2 (fibrillarin 2)
- G-TMT (gamma-tocopherol methyltransferase)
- GAMT1 (S-adenosyl-L-methionine-dependent methyltransferases superfamily protein)
- GAMT2 (gibberellic acid methyltransferase 2)
- MENG (S-adenosyl-L-methionine-dependent methyltransferases superfamily protein)
- PIMT1 (protein-l-isoaspartate methyltransferase 1)
- PIMT2 (protein-l-isoaspartate methyltransferase 2)
- SBI1 (Leucine carboxyl methyltransferase)
- STE14A (S-isoprenylcysteine O-methyltransferase)
